SIN3A_MCF-7_hg19_1 (part 3 of 3)
Homo sapiens, Harmonizome dataset ENCODE Transcription Factor Binding Site Profiles

Set type: transcription factor binding site profile
Association: gene-transcription factor binding site profile associations by binding of transcription factor near transcription start site of gene in cell line
Measurement: transcription factor DNA-binding by ChIP-seq

Genes, continued:
RASA1, RASA2, RASA4CP, RASAL2, RASEF, RASGEF1B, RASSF3, RASSF7, RASSF8, RAVER1, RB1, RB1CC1, RBBP4, RBBP5, RBBP6, RBBP8, RBBP8NL, RBBP9, RBCK1, RBFA, RBIS, RBKS, RBL1, RBL2, RBM10,
RBM12, RBM12B, RBM12B-AS1, RBM14, RBM14-RBM4, RBM15, RBM18, RBM19, RBM22, RBM23, RBM25, RBM26, RBM26-AS1, RBM27, RBM28, RBM3, RBM33, RBM34, RBM39, RBM4, RBM41, RBM42, RBM45, RBM47, RBM48,
RBM4B, RBM6, RBM7, RBM8A, RBMS1, RBMX, RBMX2, RBMXL1, RBPJ, RBSN, RC3H2, RCAN1, RCAN3, RCAN3AS, RCBTB1, RCBTB2, RCC1, RCC2, RCCD1, RCE1, RCHY1, RCL1, RCN2, RCOR1, RCOR3,
RDH10, RDH11, RDH13, RDH14, RECQL, RECQL5, REEP4, REEP5, REEP6, REL, RELA, RELB, RELCH, RELL1, REPIN1, REPS1, RER1, RERG, RESF1, REST, RETREG1, RETREG2, RETREG3, RETSAT, REV1,
REV3L, REX1BD, REXO2, REXO4, RFC1, RFC2, RFC3, RFC4, RFC5, RFESD, RFT1, RFWD3, RFX1, RFX3, RFX5, RFXANK, RGL1, RGL2, RGP1, RGS10, RGS16, RGS22, RGS5, RGS9, RGS9BP,
RHBDD1, RHBDD2, RHBDD3, RHBDF1, RHCG, RHEB, RHEBL1, RHNO1, RHOA, RHOB, RHOBTB2, RHOBTB3, RHOD, RHOF, RHOV, RHPN1, RHPN1-AS1, RHPN2, RIBC1, RIC1, RIC8A, RIC8B, RICTOR, RIDA, RIF1,
RIGI, RILP, RIMKLA, RIMKLB, RIMOC1, RIMS2, RIN1, RIN2, RINT1, RIOK1, RIOK2, RIOK3, RIOX1, RIPK2, RIPK4, RITA1, RLF, RLIG1, RLIM, RMC1, RMDN1, RMDN3, RMI1, RMI2, RMND1,
RMND5B, RMP64, RNASE4, RNASEH1, RNASEH2A, RNASEH2B, RNASEH2C, RNASEK, RNASEK-C17orf49, RNASET2, RND1, RND2, RND3, RNF10, RNF103, RNF11, RNF111, RNF113A, RNF114, RNF115, RNF121, RNF13, RNF130, RNF138, RNF141,
RNF144B, RNF145, RNF146, RNF166, RNF167, RNF168, RNF169, RNF181, RNF187, RNF19A, RNF19B, RNF207, RNF213, RNF216, RNF216P1, RNF223, RNF224, RNF24, RNF25, RNF31, RNF32, RNF32-DT, RNF34, RNF38, RNF4,
RNF40, RNF41, RNF43, RNF44, RNF6, RNF7, RNFT2, RNGTT, RNH1, RNMT, RNPC3, RNPS1, RNU11, RNU12, RNU4ATAC, RNU6ATAC, RO60, ROCK1, ROCK2, ROGDI, ROMO1, ROPN1B, ROPN1L, RP2, RPA1,
RPA2, RPA3, RPAIN, RPAP1, RPAP2, RPAP3, RPE, RPF1, RPF2, RPGR, RPH3AL, RPIA, RPL10, RPL10A, RPL11, RPL12, RPL13, RPL13A, RPL13AP5, RPL14, RPL15, RPL17, RPL17-C18orf32, RPL18, RPL18A,
RPL19, RPL21, RPL21P28, RPL22, RPL23, RPL23A, RPL24, RPL26, RPL27, RPL27A, RPL28, RPL29, RPL3, RPL30, RPL32, RPL32P3, RPL34, RPL35, RPL35A, RPL36, RPL36A, RPL36A-HNRNPH2, RPL36AL, RPL37, RPL37A,
RPL38, RPL39, RPL39L, RPL4, RPL41, RPL5, RPL6, RPL7, RPL7A, RPL7L1, RPL8, RPL9, RPLP0, RPLP1, RPLP2, RPN1, RPN2, RPP25L, RPP30, RPP38, RPP38-DT, RPP40, RPPH1, RPRD1A, RPRD1B,
RPRD2, RPRM, RPS10, RPS10-NUDT3, RPS10P7, RPS11, RPS12, RPS13, RPS14, RPS15, RPS15A, RPS16, RPS17, RPS19, RPS19BP1, RPS2, RPS20, RPS21, RPS23, RPS24, RPS25, RPS26, RPS27, RPS27A, RPS27L,
RPS28, RPS29, RPS3, RPS3A, RPS4X, RPS5, RPS6, RPS6KA1, RPS6KA4, RPS6KA5, RPS6KB2, RPS6KL1, RPS7, RPS8, RPS9, RPSA, RPTOR, RPUSD1, RPUSD2, RPUSD3, RPUSD4, RRAGA, RRAGB, RRAGC, RRAS,
RRBP1, RREB1, RRM1, RRM2, RRM2B, RRN3, RRP1, RRP12, RRP15, RRP1B, RRP36, RRP8, RRP9, RRS1, RSAD1, RSBN1, RSBN1L, RSF1, RSL1D1, RSL24D1, RSPH1, RSPH3, RSPRY1, RSRC1, RSRC2,
RSRP1, RSU1, RTEL1, RTEL1-TNFRSF6B, RTF1, RTF2, RTKN2, RTL10, RTL8A, RTL8B, RTL8C, RTL9, RTN2, RTN3, RTN4, RTN4RL1, RTRAF, RTTN, RUBCN, RUBCNL, RUFY1, RUFY2, RUNDC1, RUNDC3A, RUNDC3B,
RUSC1-AS1, RUSC2, RUSF1, RUVBL1, RUVBL2, RWDD1, RWDD2A, RWDD2B, RXRA, RXYLT1, RYBP, RYK, S100A1, S100A11, S100A12, S100A13, S100A8, S100PBP, SAAL1, SAC3D1, SACK1A, SACK1B, SACK1D, SACK1E, SACM1L,
SAE1, SAFB, SAFB2, SALL4, SAMD1, SAMD10, SAMD13, SAMD15, SAMD4A, SAMD4B, SAMD8, SAMM50, SAMTOR, SANBR, SAP130, SAP18, SAP30, SAP30BP, SAP30L, SAPCD2, SAR1A, SAR1B, SARAF, SARM1, SARNP,
SARS1, SARS2, SART1, SART3, SASH1, SASS6, SAT1, SAT2, SAV1, SAXO2, SAXO6, SAYSD1, SBDS, SBDSP1, SBK2, SC5D, SCAF1, SCAF11, SCAF4, SCAF8, SCAMP1, SCAMP2, SCAMP3, SCAMP5, SCAND1,
SCAND2P, SCAND3, SCARNA13, SCARNA16, SCARNA2, SCARNA27, SCARNA6, SCCPDH, SCD, SCFD1, SCFD2, SCGB1D2, SCHIP1, SCLT1, SCLY, SCMH1, SCO1, SCO2, SCPEP1, SCRIB, SCRN1, SCRN2, SCRN3, SCRT1, SCUBE2,
SCYL2, SCYL3, SDAD1, SDC1, SDC2, SDC4, SDCBP, SDCBP2, SDCCAG8, SDE2, SDF2, SDF4, SDHAF1, SDHAF2, SDHAF4, SDHAP3, SDHB, SDR39U1, SDR42E1, SDSL, SEC11A, SEC11C, SEC13, SEC14L1, SEC14L5,
SEC16A, SEC22A, SEC22B, SEC22C, SEC23A, SEC23B, SEC23IP, SEC24A, SEC24B, SEC24B-AS1, SEC24C, SEC24D, SEC31A, SEC61A1, SEC61A2, SEC61B, SEC63, SECISBP2, SECISBP2L, SEH1L, SEL1L, SELENOF, SELENOH, SELENOI, SELENOK,
SELENOM, SELENOS, SELENOT, SELENOW, SEM1, SEMA3B, SEMA3C, SEMA4B, SEMA4C, SEMA6A, SENP1, SENP2, SENP3, SENP3-EIF4A1, SENP5, SENP6, SENP7, SEPHS1, SEPHS2, SEPSECS, SEPTIN11, SEPTIN12, SEPTIN2, SEPTIN7, SEPTIN9,
SERAC1, SERBP1, SERF2, SERF2-C15ORF63, SERGEF, SERINC1, SERINC3, SERINC4, SERINC5, SERP1, SERPINA3, SERPINB1, SERPINB8, SERPINH1, SERPINI1, SERTAD1, SERTAD2, SERTAD3, SERTAD4, SERTAD4-AS1, SESN1, SESN2, SETD1A, SETD1B, SETD2,
SETD3, SETD4, SETD5, SETD6, SETD7, SETD9, SETDB2, SETMAR, SETX, SEZ6L2, SF1, SF3A1, SF3A2, SF3A3, SF3B1, SF3B2, SF3B3, SF3B4, SF3B5, SF3B6, SFI1, SFMBT1, SFN, SFPQ, SFR1,
SFSWAP, SFT2D2, SFT2D3, SFXN1, SFXN2, SFXN3, SFXN4, SFXN5, SGCA, SGF29, SGK3, SGMS1, SGMS2, SGO1, SGO2, SGPL1, SGSM2, SGSM3, SGTA, SH2B1, SH2D3A, SH2D4B, SH3BGR, SH3BGRL3, SH3BP5L,
SH3GLB1, SH3GLB2, SH3RF1, SH3YL1, SHARPIN, SHB, SHC1, SHC4, SHCBP1, SHF, SHISA2, SHISA9, SHLD2, SHMT1, SHOC2, SHPK, SHQ1, SHTN1, SIAH2, SIDT1, SIDT2, SIGIRR, SIGLEC5, SIKE1, SINHCAF,
SIPA1L3, SIRAL1, SIRT1, SIRT2, SIRT3, SIRT4, SIRT5, SIRT6, SIVA1, SIX2, SIX4, SIX5, SKA1, SKA2, SKA3, SKAP2, SKI, SKIC3, SKIC8, SKIL, SKP1, SKP2, SLAIN2, SLBP, SLC10A3,
SLC11A2, SLC12A2, SLC12A9, SLC13A2, SLC15A4, SLC16A13, SLC16A6, SLC17A6, SLC19A1, SLC19A2, SLC1A5, SLC20A1, SLC20A2, SLC22A4, SLC22A5, SLC23A2, SLC24A3, SLC25A11, SLC25A12, SLC25A13, SLC25A14, SLC25A15, SLC25A16, SLC25A19, SLC25A20,
SLC25A23, SLC25A24, SLC25A28, SLC25A3, SLC25A30, SLC25A32, SLC25A35, SLC25A36, SLC25A38, SLC25A39, SLC25A4, SLC25A40, SLC25A44, SLC25A45, SLC25A46, SLC25A5, SLC25A5-AS1, SLC25A51, SLC25A53, SLC26A2, SLC26A5, SLC26A6, SLC27A1, SLC27A3, SLC27A4,
SLC29A2, SLC2A1, SLC2A13, SLC2A4, SLC2A4RG, SLC2A8, SLC30A1, SLC30A5, SLC30A6, SLC30A7, SLC30A9, SLC31A1, SLC33A1, SLC33A2, SLC35A1, SLC35A2, SLC35A4, SLC35A5, SLC35B1, SLC35B2, SLC35B3, SLC35B4, SLC35C1, SLC35D1, SLC35D2,
SLC35D4, SLC35E1, SLC35F5, SLC35F6, SLC35H1, SLC36A1, SLC37A3, SLC37A4, SLC38A1, SLC38A10, SLC38A12, SLC38A2, SLC38A6, SLC38A7, SLC38A9, SLC39A1, SLC39A10, SLC39A11, SLC39A13, SLC39A3, SLC39A6, SLC39A9, SLC3A2, SLC41A1, SLC43A2,
SLC44A1, SLC45A4, SLC46A3, SLC49A4, SLC4A1AP, SLC4A2, SLC50A1, SLC52A2, SLC52A3, SLC5A11, SLC5A6, SLC60A2, SLC61A1, SLC66A3, SLC68A1, SLC6A14, SLC6A6, SLC6A9, SLC71A1, SLC75A1, SLC7A1, SLC7A11, SLC7A2, SLC7A5, SLC7A5P2,
SLC7A6, SLC7A6OS, SLC9A1, SLC9A3-OT1, SLC9A8, SLCO3A1, SLCO4A1, SLEAR, SLF1, SLF2, SLIRP, SLITRK1, SLITRK6, SLTM, SLU7, SLX4, SLX4IP, SLX9, SMAD1, SMAD2, SMAD3, SMAD4, SMAD5, SMAD5-AS1, SMAD6,
SMAGP, SMAP2, SMARCA1, SMARCA2, SMARCA5, SMARCAD1, SMARCAL1, SMARCC1, SMARCD1, SMARCD2, SMC1A, SMC2, SMC3, SMC4, SMC5, SMC6, SMCR8, SMDT1, SMG1, SMG5, SMG6, SMG7, SMG7-AS1, SMG8, SMG9,
SMIM12, SMIM13, SMIM14, SMIM19, SMIM20, SMIM26, SMIM29, SMIM5, SMIM7, SMIM8, SMNDC1, SMPD1, SMPD2, SMPD3, SMPD4, SMPDL3A, SMU1, SMURF1, SMURF2, SMYD4, SMYD5, SNAI1, SNAI2, SNAP23, SNAP25,
SNAP29, SNAP47, SNAPC3, SNAPC5, SNAR-E, SND1, SNF8, SNHG1, SNHG10, SNHG11, SNHG12, SNHG20, SNHG29, SNHG3, SNHG32, SNHG4, SNHG5, SNHG6, SNHG7, SNHG8, SNHG9, SNIP1, SNORA11B, SNORA13, SNORA14B,
SNORA16A, SNORA17A, SNORA17B, SNORA21, SNORA24, SNORA26, SNORA37, SNORA3A, SNORA44, SNORA48, SNORA50C, SNORA57, SNORA6, SNORA61, SNORA64, SNORA67, SNORA70, SNORA71D, SNORA71E, SNORA78, SNORA7A, SNORA84, SNORD101, SNORD104, SNORD105,
SNORD110, SNORD114-1, SNORD12, SNORD12B, SNORD12C, SNORD15A, SNORD18A, SNORD19, SNORD1C, SNORD2, SNORD22, SNORD24, SNORD25, SNORD26, SNORD27, SNORD28, SNORD29, SNORD30, SNORD31, SNORD35B, SNORD36A, SNORD36B, SNORD42B, SNORD43, SNORD44,
SNORD45A, SNORD45B, SNORD45C, SNORD46, SNORD47, SNORD48, SNORD49A, SNORD49B, SNORD50A, SNORD50B, SNORD54, SNORD55, SNORD58A, SNORD58B, SNORD58C, SNORD59A, SNORD60, SNORD61, SNORD63, SNORD65, SNORD68, SNORD74, SNORD75, SNORD76, SNORD77,
SNORD81, SNRK, SNRNP200, SNRNP25, SNRNP27, SNRNP35, SNRNP40, SNRNP48, SNRNP70, SNRPA, SNRPA1, SNRPB, SNRPB2, SNRPC, SNRPD1, SNRPD2, SNRPD3, SNRPE, SNRPF, SNRPG, SNTB2, SNTG1, SNU13, SNX1, SNX11,
SNX13, SNX14, SNX15, SNX17, SNX19, SNX2, SNX24, SNX29, SNX3, SNX30, SNX33, SNX4, SNX5, SNX8, SOAT1, SOCS1, SOCS2, SOCS4, SOCS5, SOD1, SON, SORBS1, SORD, SORT1, SOS1,
SOS2, SOWAHD, SOX12, SOX13, SOX2, SOX4, SP110, SP2, SP3, SP4, SPA17, SPACA9, SPAG1, SPAG5, SPAG5-AS1, SPAG7, SPAG9, SPART-AS1, SPAST, SPATA13, SPATA17, SPATA18, SPATA2, SPATA2L, SPATA33,
SPATA4, SPATS2, SPC24, SPC25, SPCS1, SPCS2, SPCS3, SPDL1, SPECC1, SPEF1, SPEF2, SPEN, SPEN-AS1, SPG11, SPG21, SPG7, SPHK2, SPICE1, SPIDR, SPIN1, SPIN2B, SPIN3, SPIN4, SPINDOC, SPINT1,
SPINT2, SPIRE2, SPNS1, SPOP, SPOPL, SPOUT1, SPPL2A, SPR, SPRED1, SPRED2, SPRING1, SPRTN, SPRY4, SPRYD3, SPRYD4, SPRYD7, SPSB2, SPSB3, SPTAN1, SPTBN2, SPTBN4, SPTLC1, SPTLC2, SPTSSB, SPTY2D1,
SQLE, SQOR, SRA1, SRBD1, SRCAP, SRD5A1, SREBF1, SREBF2, SREK1, SRF, SRFBP1, SRGAP1, SRI, SRM, SRP14, SRP19, SRP54, SRP68, SRP72, SRP9, SRPK2, SRPRA, SRR, SRRD, SRRM1,
SRRM2, SRRM3, SRRT, SRSF1, SRSF10, SRSF11, SRSF2, SRSF3, SRSF4, SRSF5, SRSF6, SRSF7, SRSF8, SS18, SS18L1, SS18L2, SSB, SSBP1, SSBP2, SSBP3, SSH3, SSNA1, SSR1, SSR3, SSR4,
SSR4P1, SST, SSU72, SSX2IP, ST13, ST20, ST20-AS1, ST20-MTHFS, ST3GAL1, ST3GAL2, ST3GAL3, ST3GAL5, ST6GALNAC2, ST7L, ST8SIA4, STAG1, STAG2, STAG3L4, STAM, STAM2, STAMBP, STAP2, STARD10, STARD13, STARD4,
STARD5, STARD7, STARD9, STAT1, STAT2, STAT3, STAU1, STBD1, STC1, STC2, STEAP3, STEAP4, STEEP1, STIL, STIM2, STIP1, STK10, STK11, STK11IP, STK16, STK17A, STK17B, STK26, STK35, STK36,
STK38L, STK39, STK4, STK40, STKLD1, STMN1, STMN3, STMP1, STN1, STOM, STOML1, STOML2, STOX1, STPG1, STPG2, STRADA, STRADB, STRAP, STRIP1, STRIP2, STRN, STT3A, STT3B, STUB1, STX10,
STX12, STX16, STX16-NPEPL1, STX17, STX18, STX3, STX4, STX5, STX6, STX7, STX8, STXBP3, STXBP4, STXBP5, STXBP5L, STYX, STYXL1, SUCLA2, SUCLG1, SUCLG2, SUCO, SUDS3, SUFU, SUGP1, SUGP2,
SUGT1, SUGT1P3, SULF2, SULT2B1, SUMF1, SUMF2, SUN2, SUPT16H, SUPT20H, SUPT3H, SUPT4H1, SUPT5H, SUPT6H, SUPT7L, SUPV3L1, SURF1, SURF2, SURF4, SURF6, SUSD6, SUV39H1, SUV39H2, SVIL, SVIP, SVOP,
SWI5, SWSAP1, SWT1, SYAP1, SYCE2, SYCE3, SYCN, SYCP2, SYDE2, SYF2, SYMPK, SYN1, SYNCRIP, SYNE2, SYNE4, SYNJ1, SYNJ2BP, SYNJ2BP-COX16, SYP, SYS1, SYS1-DBNDD2, SYT10, SYT12, SYT5, SYT7,
SYT8, SYTL1, SYTL2, SYTL5, SYVN1, SZRD1, SZT2, TAB2, TACC2, TACC3, TACO1, TACR1, TACSTD2, TADA1, TADA2A, TADA2B, TADA3, TAF1, TAF11, TAF12, TAF13, TAF15, TAF1A, TAF1B, TAF1C,
TAF1D, TAF2, TAF3, TAF4, TAF4B, TAF5, TAF5L, TAF6, TAF6L, TAF7, TAF8, TAF9, TAF9B, TAFAZZIN, TAGLN2, TAL2, TAMM41, TANC1, TANGO6, TAOK1, TAOK2, TAOK3, TAPBPL, TARBP2, TARDBP,
TARP, TARS1, TARS2, TARS3, TAS1R1, TAS2R13, TASOR, TASOR2, TASP1, TATDN1, TATDN2, TATDN3, TAX1BP1, TAX1BP3, TBC1D10B, TBC1D12, TBC1D13, TBC1D15, TBC1D16, TBC1D17, TBC1D19, TBC1D2, TBC1D22A, TBC1D23, TBC1D24,
TBC1D25, TBC1D2B, TBC1D30, TBC1D31, TBC1D5, TBC1D7, TBC1D8B, TBC1D9, TBCA, TBCB, TBCC, TBCCD1, TBCD, TBCE, TBCK, TBK1, TBL1X, TBL1XR1, TBL2, TBL3, TBP, TBPL1, TBR1, TBX3, TBX6,
TCAF1, TCAIM, TCEA1, TCEA2, TCEAL1, TCEAL3, TCEAL4, TCEANC2, TCERG1, TCF12, TCF25, TCF3, TCF7L2, TCHHL1, TCHP, TCOF1, TCP1, TCP11L1, TCP11L2, TCTA, TCTN1, TCTN2, TCTN3, TDG, TDP1,
TDRD12, TDRD5, TDRD7, TDRKH, TEAD1, TEAD2, TEAD4, TEC, TECPR1, TECPR2, TECR, TEDC1, TEDC2, TEFM, TELO2, TEN1, TEN1-CDK3, TENT2, TENT4A, TENT5A, TENT5B, TENT5C, TEPSIN, TERC, TERF1,
TERF2, TERF2IP, TES, TESK2, TESMIN, TET2, TEX10, TEX2, TEX261, TEX264, TEX30, TEX9, TFAM, TFAP2A, TFAP2C, TFAP4, TFB1M, TFB2M, TFDP2, TFE3, TFF1, TFIP11, TFPI, TFPT, TFRC,
TGDS, TGFA, TGFB1, TGFBR2, TGIF2, TGIF2-RAB5IF, TGOLN2, TGS1, THADA, THAP1, THAP10, THAP11, THAP12, THAP2, THAP5, THAP6, THAP7, THAP7-AS1, THAP8, THAP9, THBD, THBS1, THEM4, THEM6, THG1L,
THNSL1, THOC1, THOC2, THOC5, THOC6, THOP1, THRAP3, THRB, THSD1P1, THUMPD1, THUMPD3, THYN1, TIAL1, TICRR, TIFA, TIGAR, TIGD1, TIGD2, TIGD3, TIGD4, TIGD5, TIGD6, TIGD7, TIMCC, TIMELESS,
TIMM10, TIMM17B, TIMM21, TIMM22, TIMM29, TIMM44, TIMM50, TIMM8A, TIMM9, TIMMDC1, TINF2, TIPARP, TIPARP-AS1, TIPIN, TJAP1, TJP1, TJP2, TK1, TKFC, TKT, TLCD1, TLE1, TLE3, TLE4, TLK2,
TLL2, TLN1, TLN2, TLNRD1, TLR6, TM2D1, TM2D2, TM2D3, TM7SF2, TM9SF2, TM9SF3, TMA16, TMA7, TMBIM4, TMBIM6, TMC4, TMC7, TMCC1, TMCO1, TMCO4, TMED1, TMED10, TMED2, TMED3, TMED5,
TMED7, TMED7-TICAM2, TMED8, TMED9, TMEM101, TMEM102, TMEM105, TMEM106B, TMEM107, TMEM109, TMEM11, TMEM116, TMEM120A, TMEM120B, TMEM126A, TMEM126B, TMEM127, TMEM128, TMEM129, TMEM131L, TMEM132A, TMEM134, TMEM138, TMEM140, TMEM147,
TMEM14B, TMEM14C, TMEM150A, TMEM154, TMEM160, TMEM164, TMEM165, TMEM167A, TMEM167B, TMEM168, TMEM17, TMEM170A, TMEM175, TMEM177, TMEM179B, TMEM18, TMEM181, TMEM183A, TMEM183BP, TMEM184A, TMEM184C, TMEM185A, TMEM186, TMEM187, TMEM192,
TMEM198, TMEM198B, TMEM203, TMEM205, TMEM208, TMEM209, TMEM216, TMEM219, TMEM222, TMEM223, TMEM230, TMEM231, TMEM234, TMEM237, TMEM238, TMEM242, TMEM243, TMEM245, TMEM256, TMEM256-PLSCR3, TMEM258, TMEM259, TMEM263, TMEM267, TMEM33,
TMEM35B, TMEM38A, TMEM39A, TMEM39B, TMEM41A, TMEM41B, TMEM42, TMEM43, TMEM45A, TMEM50A, TMEM50B, TMEM51, TMEM51-AS1, TMEM53, TMEM59, TMEM60, TMEM62, TMEM63A, TMEM63B, TMEM64, TMEM65, TMEM67, TMEM68, TMEM69, TMEM70,
TMEM79, TMEM87A, TMEM87B, TMEM94, TMEM97, TMEM9B, TMF1, TMLHE, TMOD3, TMPO, TMPRSS11E, TMPRSS11F, TMPRSS13, TMPRSS4, TMSB10, TMSB15B, TMSB4X, TMTC2, TMTC3, TMUB1, TMUB2, TMX2, TMX2-CTNND1, TMX3, TMX4,
TNFAIP1, TNFRSF10A, TNFRSF10A-DT, TNFRSF10B, TNFRSF11B, TNFRSF12A, TNFRSF18, TNFRSF21, TNFSF15, TNIP2, TNK1, TNK2, TNKS, TNKS2, TNPO1, TNPO2, TNPO3, TNRC18, TNRC6A, TNRC6B, TOB1, TOB2, TOE1, TOGARAM1, TOLLIP,
TOM1L1, TOM1L2, TOMM20, TOMM22, TOMM34, TOMM40, TOMM5, TOMM6, TOMM7, TOMM70, TONSL, TOP2A, TOP2B, TOP3A, TOP3B, TOP6BL, TOPORS, TOR1A, TOR1AIP1, TOR1B, TOR2A, TOR3A, TOX4, TP53, TP53BP1,
TP53BP2, TP53I13, TP53I3, TP53INP1, TP53RK, TP53TG1, TPBG, TPD52L1, TPD52L2, TPGS2, TPH2, TPI1P2, TPK1, TPM1, TPM3, TPMT, TPP2, TPR, TPRA1, TPRG1, TPRG1L, TPRKB, TPRN, TPT1, TPX2,
TRA2A, TRA2B, TRADD, TRAF1, TRAF2, TRAF3IP2, TRAF3IP2-AS1, TRAF4, TRAF5, TRAF6, TRAF7, TRAFD1, TRAIP, TRAK2, TRAM1, TRANK1, TRAP1, TRAPPC1, TRAPPC10, TRAPPC12, TRAPPC13, TRAPPC14, TRAPPC2, TRAPPC3, TRAPPC4,
TRAPPC6A, TRAPPC6B, TRAPPC8, TRAPPC9, TRERF1, TREX1, TRIAP1, TRIB1, TRIB2, TRIB3, TRIL, TRIM11, TRIM13, TRIM23, TRIM24, TRIM25, TRIM28, TRIM3, TRIM34, TRIM35, TRIM4, TRIM41, TRIM44, TRIM5, TRIM52,
TRIM56, TRIM67, TRIM8, TRIM9, TRIO, TRIP10, TRIP11, TRIP12, TRIP13, TRIP4, TRIQK, TRIR, TRMO, TRMT1, TRMT10A, TRMT10C, TRMT112, TRMT13, TRMT1L, TRMT2A, TRMT2B, TRMT44, TRMT5, TRMT6, TRMT61A,
TRMT61B, TRNAU1AP, TRNT1, TROAP, TRPM4, TRPM7, TRPS1, TRPT1, TRRAP, TRUB1, TRUB2, TSACC, TSC1, TSC2, TSC22D1, TSC22D2, TSC22D3, TSC22D4, TSEN15, TSEN2, TSEN34, TSEN54, TSFM, TSG101, TSGA10,
TSHZ1, TSKU, TSLIG1, TSLIG2, TSLIG3A, TSLIG3B, TSLIG3C, TSN, TSNAX, TSNAX-DISC1, TSNAXIP1, TSPAN13, TSPAN15, TSPAN17, TSPAN19, TSPAN4, TSPAN5, TSPAN6, TSPYL1, TSPYL4, TSR1, TSR2, TSSC4, TSSK6, TST,
TSTD1, TSTD2, TTBK2, TTC12, TTC13, TTC14, TTC16, TTC17, TTC19, TTC21A, TTC21B, TTC23, TTC23L, TTC27, TTC3, TTC31, TTC32, TTC33, TTC39B, TTC39C, TTC4, TTC41P, TTC5, TTC7A, TTC8,
TTC9C, TTF1, TTF2, TTI1, TTI2, TTK, TTLL1, TTLL11, TTLL12, TTLL4, TTLL5, TTLL6, TUBA1A, TUBA1B, TUBA1C, TUBB2B, TUBB3, TUBB4B, TUBB6, TUBE1, TUBG1, TUBGCP2, TUBGCP3, TUBGCP4, TUBGCP5,
TUBGCP6, TUFM, TUFT1, TUG1, TULP2, TULP3, TUSC1, TUSC2, TUT1, TUT7, TWNK, TXLNA, TXLNG, TXN, TXN2, TXNDC11, TXNDC12, TXNDC15, TXNDC16, TXNDC17, TXNDC5, TXNDC9, TXNL4B, TYK2, TYMS,
TYMSOS, TYSND1, TYW1, TYW1B, TYW2, TYW3, TYW5, U2AF1, U2AF1L4, U2AF2, U2SURP, UACA, UAP1, UBA1, UBA2, UBA52, UBA6, UBAC2, UBAC2-AS1, UBALD1, UBALD2, UBAP1, UBAP2, UBAP2L, UBB,
UBC, UBE2A, UBE2B, UBE2C, UBE2D1, UBE2D2, UBE2D3, UBE2E1, UBE2F, UBE2F-SCLY, UBE2G1, UBE2G2, UBE2H, UBE2I, UBE2J1, UBE2J2, UBE2L3, UBE2M, UBE2N, UBE2Q1, UBE2Q2, UBE2Q2P1, UBE2R2, UBE2S, UBE2T,
UBE2V2, UBE2W, UBE2Z, UBE3D, UBE4A, UBE4B, UBFD1, UBIAD1, UBL3, UBL4A, UBL5, UBL7, UBLCP1, UBN1, UBN2, UBOX5, UBP1, UBQLN1, UBQLN2, UBR1, UBR2, UBR3, UBR4, UBR5, UBR7,
UBTD1, UBTD2, UBTF, UBXN1, UBXN10, UBXN2B, UBXN7, UBXN8, UCA1, UCHL3, UCHL5, UCK2, UCKL1, UCP2, UEVLD, UFD1, UFL1, UFM1, UFSP1, UFSP2, UGCG, UGDH, UGGT1, UGGT2, UGP2,
UGT1A6, UHRF2, UIMC1, ULBP1, ULK1, ULK2, ULK3, ULK4, UMPS, UNC13B, UNC13D, UNC45A, UNC50, UNG, UNK, UNKL, UPF2, UPF3A, UPF3B, UQCC2, UQCC3, UQCC4, UQCC5, UQCC6, UQCR10,
UQCRC2, UQCRFS1, UQCRH, UQCRQ, URB1, URB1-DT, URB2, URM1, UROD, USE1, USF2, USF3, USO1, USP1, USP11, USP12, USP13, USP14, USP15, USP16, USP2, USP20, USP22, USP24, USP25,
USP3, USP30, USP31, USP33, USP34, USP35, USP36, USP37, USP38, USP39, USP4, USP40, USP42, USP43, USP45, USP47, USP48, USP49, USP5, USP53, USP7, USP8, USP9X, USPL1, UTP11,
UTP14A, UTP15, UTP18, UTP20, UTP23, UTP25, UTP3, UTP4, UVRAG, UVSSA, UXS1, UXT, VAC14, VAMP1, VAMP2, VAMP3, VAMP4, VAMP8, VASN, VASP, VAT1, VAV2, VBP1, VCF1, VCF2,
VCL, VCP, VCPIP1, VCPKMT, VDAC1, VDAC2, VEGFA, VEGFC, VEZF1, VEZT, VGF, VGLL4, VHL, VIM, VIPR1, VIRMA, VKORC1, VMA12, VMA21, VMA22, VMAC, VMP1, VPS11, VPS13A, VPS13B,
VPS13C, VPS16, VPS18, VPS25, VPS26A, VPS26B, VPS26C, VPS28, VPS29, VPS33A, VPS33B, VPS35, VPS35L, VPS36, VPS37A, VPS37C, VPS39, VPS41, VPS45, VPS4A, VPS4B, VPS50, VPS53, VPS72, VPS8,
VPS9D1, VRK1, VRK2, VRK3, VSIG10, VTA1, VTCN1, VTI1A, VTI1B, VTN, VTRNA1-1, VTRNA1-2, VTRNA1-3, VWA3A, VWA3B, VWA8, VWC2L, WAC, WAPL, WARS1, WARS2, WASF1, WASF2, WASHC2A, WASHC3,
WASHC4, WASHC5, WASL, WBP1, WBP11, WBP1L, WBP2, WBP4, WDFY1, WDFY2, WDFY3, WDFY3-AS2, WDHD1, WDPCP, WDR1, WDR11, WDR12, WDR13, WDR19, WDR20, WDR24, WDR25, WDR26, WDR27, WDR3,
WDR31, WDR33, WDR35, WDR36, WDR37, WDR4, WDR41, WDR43, WDR44, WDR45, WDR45B, WDR47, WDR5, WDR53, WDR54, WDR55, WDR59, WDR5B, WDR6, WDR62, WDR7, WDR70, WDR73, WDR74, WDR75,
WDR76, WDR77, WDR81, WDR82, WDR83OS, WDR87, WDR89, WDR90, WDR93, WDSUB1, WDTC1, WEE1, WFDC3, WHAMM, WIPF1, WIPF2, WIPI1, WNK1, WNT9A, WRAP53, WRAP73, WRN, WRNIP1, WSB1, WTAP,
WWC2, WWC2-AS2, WWOX, WWP1, WWP2, WWTR1-AS1, XAB2, XBP1, XIAP, XKR7, XKR8, XKR9, XKRX, XPC, XPNPEP3, XPO1, XPO4, XPO5, XPO6, XPOT, XRCC1, XRCC2, XRCC4, XRCC5, XRCC6,
XRN1, XRN2, XRRA1, XTBD1, XXYLT1, XYLB, XYLT2, YAP1, YARS1, YARS2, YBEY, YBX1, YBX2, YBX3, YDJC, YEATS4, YES1, YIF1A, YIPF1, YIPF2, YIPF3, YIPF4, YIPF6, YJU2, YJU2B,
YLPM1, YME1L1, YPEL2, YPEL3, YPEL5, YRDC, YTHDC1, YTHDC2, YTHDF1, YTHDF2, YTHDF3, YWHAB, YWHAE, YWHAG, YWHAH, YWHAH-AS1, YWHAQ, YWHAZ, YY1, ZBBX, ZBED11, ZBED3, ZBED4, ZBED5, ZBED6,
ZBED8, ZBED8L, ZBTB1, ZBTB10, ZBTB11, ZBTB14, ZBTB17, ZBTB2, ZBTB20, ZBTB25, ZBTB26, ZBTB3, ZBTB33, ZBTB35, ZBTB37, ZBTB4, ZBTB40, ZBTB41, ZBTB42, ZBTB43, ZBTB45, ZBTB49, ZBTB5, ZBTB6, ZBTB7A,
ZBTB7B, ZBTB8A, ZC2HC1A, ZC3H10, ZC3H11A, ZC3H12A, ZC3H13, ZC3H15, ZC3H18, ZC3H3, ZC3H4, ZC3H6, ZC3H7A, ZC3H8, ZC3HAV1, ZCCHC10, ZCCHC14, ZCCHC17, ZCCHC2, ZCCHC24, ZCCHC3, ZCCHC4, ZCCHC8, ZCCHC9, ZCRB1,
ZCWPW1, ZDHHC12, ZDHHC13, ZDHHC16, ZDHHC17, ZDHHC20, ZDHHC23, ZDHHC24, ZDHHC3, ZDHHC4, ZDHHC5, ZDHHC6, ZDHHC7, ZDHHC9, ZEB1, ZEB1-AS1, ZER1, ZFAND1, ZFAND2A, ZFAND3, ZFAND5, ZFAND6, ZFAT, ZFC3H1, ZFP1,
ZFP14, ZFP3, ZFP36, ZFP36L2, ZFP62, ZFP64, ZFP69, ZFP69B, ZFP91, ZFP91-CNTF, ZFPL1, ZFPM1, ZFR, ZFX, ZFYVE1, ZFYVE16, ZFYVE26, ZFYVE27, ZFYVE28, ZG16, ZGPAT, ZGRF1, ZHX1, ZHX1-C8orf76, ZHX2,
ZKSCAN2, ZKSCAN5, ZKSCAN8, ZMAT1, ZMAT2, ZMAT3, ZMAT5, ZMIZ1, ZMPSTE24, ZMYM1, ZMYM2, ZMYM3, ZMYM5, ZMYM6, ZMYND11, ZMYND12, ZMYND19, ZNF101, ZNF107, ZNF114, ZNF133, ZNF140, ZNF141, ZNF142, ZNF143,
ZNF146, ZNF148, ZNF155, ZNF169, ZNF174, ZNF18, ZNF180, ZNF181, ZNF184, ZNF195, ZNF2, ZNF200, ZNF202, ZNF207, ZNF211, ZNF219, ZNF222, ZNF223, ZNF224, ZNF225, ZNF227, ZNF23, ZNF230, ZNF233, ZNF234,
ZNF235, ZNF239, ZNF24, ZNF25, ZNF250, ZNF251, ZNF252P, ZNF252P-AS1, ZNF253, ZNF254, ZNF26, ZNF260, ZNF263, ZNF267, ZNF271P, ZNF273, ZNF274, ZNF276, ZNF277, ZNF280C, ZNF280D, ZNF281, ZNF282, ZNF284, ZNF287,
ZNF292, ZNF296, ZNF3, ZNF30, ZNF302, ZNF317, ZNF318, ZNF322, ZNF324, ZNF324B, ZNF329, ZNF331, ZNF335, ZNF337, ZNF33A, ZNF33B, ZNF34, ZNF341, ZNF346, ZNF35, ZNF350, ZNF354B, ZNF362, ZNF367, ZNF37A,
ZNF37BP, ZNF384, ZNF394, ZNF396, ZNF397, ZNF398, ZNF408, ZNF41, ZNF410, ZNF416, ZNF419, ZNF420, ZNF425, ZNF428, ZNF429, ZNF430, ZNF436, ZNF436-AS1, ZNF438, ZNF443, ZNF444, ZNF446, ZNF449, ZNF45, ZNF451,
ZNF460, ZNF461, ZNF473, ZNF473CR, ZNF48, ZNF480, ZNF485, ZNF487, ZNF490, ZNF496, ZNF497, ZNF500, ZNF507, ZNF511, ZNF517, ZNF518A, ZNF524, ZNF526, ZNF530, ZNF544, ZNF546, ZNF549, ZNF551, ZNF552, ZNF554,
ZNF555, ZNF557, ZNF562, ZNF564, ZNF565, ZNF567, ZNF568, ZNF569, ZNF57, ZNF570, ZNF571, ZNF572, ZNF573, ZNF574, ZNF575, ZNF576, ZNF579, ZNF580, ZNF581, ZNF584, ZNF592, ZNF593, ZNF594, ZNF595, ZNF598,
ZNF600, ZNF606, ZNF610, ZNF616, ZNF621, ZNF622, ZNF623, ZNF624, ZNF627, ZNF628, ZNF629, ZNF630, ZNF638, ZNF639, ZNF641, ZNF644, ZNF646, ZNF652, ZNF653, ZNF664, ZNF664-FAM101A, ZNF668, ZNF669, ZNF670, ZNF670-ZNF695, ZNF672,
ZNF674, ZNF675, ZNF678, ZNF680, ZNF682, ZNF684, ZNF687, ZNF688, ZNF689, ZNF692, ZNF695, ZNF696, ZNF7, ZNF700, ZNF703, ZNF706, ZNF707, ZNF708, ZNF714, ZNF718, ZNF721, ZNF724, ZNF726, ZNF737, ZNF740,
ZNF747, ZNF750, ZNF75A, ZNF76, ZNF761, ZNF764, ZNF766, ZNF768, ZNF770, ZNF771, ZNF774, ZNF775, ZNF778, ZNF780A, ZNF780B, ZNF782, ZNF783, ZNF784, ZNF785, ZNF786, ZNF787, ZNF789, ZNF79, ZNF791, ZNF799,
ZNF8, ZNF800, ZNF805, ZNF815P, ZNF823, ZNF829, ZNF837, ZNF84, ZNF845, ZNF846, ZNF85, ZNF850, ZNF860, ZNF92, ZNHIT1, ZNHIT2, ZNHIT6, ZNRD2, ZNRF1, ZNRF2, ZNRF2P1, ZRANB2, ZRANB3, ZRSR2, ZSCAN16,
ZSCAN2, ZSCAN21, ZSCAN25, ZSCAN29, ZSCAN30, ZSCAN31, ZSCAN32, ZSCAN9, ZSWIM3, ZSWIM4, ZSWIM5, ZSWIM6, ZSWIM7, ZSWIM8, ZUP1, ZW10, ZWILCH, ZWINT, ZXDC, ZYG11A, ZYX, ZZEF1, ZZZ3
